Organism: Homo sapiens
Source: miEAA, GO Annotations indirect mature

microRNAs (12):
hsa-miR-1-3p, hsa-miR-10a-5p, hsa-miR-1182, hsa-miR-1229-3p, hsa-miR-129-5p, hsa-miR-130b-5p, hsa-miR-24-3p, hsa-miR-3674, hsa-miR-4524a-3p, hsa-miR-4524b-3p, hsa-miR-4732-5p, hsa-miR-6832-5p

microRNA set: O-acetyl-ADP-ribose deacetylase activity (GO:0061463)
